Organism: Gallus gallus
Source: Gene Ontology annotations
Aspect: biological process
Evidence codes: IEA electronic annotation

Genes annotated directly: involved in, IEA (5):
- CYP2AC1 (cytochrome P450, family 2, subfamily AC, polypeptide 1)
- CYP2AC2 (cytochrome P450, family 2, subfamily AC, polypeptide 2)
- CYP2AC7 (cytochrome P450, family 2, subfamily AC, polypeptide 7)
- CYP2W1 (cytochrome P450 family 2 subfamily W member 1)
- CYP2W2 (cytochrome P450, family 2, subfamily W, polypeptide 2)

GO term: aflatoxin metabolic process
The chemical reactions and pathways involving aflatoxin, a fungal metabolite found as a contaminant in moldy grains that induces liver cancer. Aflatoxin induces a G to T transversion at codon 249 of p53, leading to its inactivation. Aflatoxin is converted to a chemical carcinogen by P450.
Identifier: GO:0046222
Synonyms: aflatoxin metabolism
Parent terms: is a mycotoxin metabolic process
